Set: bundle
Species: Homo sapiens
Database: Harmonizome dataset GeneRIF Biological Term Annotations
Set type: biological term
Association: gene-biological term associations from literature-supported statements describing functions of genes
Measurement: association by literature curation

Genes (66):
- ACTG1 (actin gamma 1)
- ADRA2B (adrenoceptor alpha 2B)
- APOA1 (apolipoprotein A1)
- APOA4 (apolipoprotein A4)
- BIRC5 (baculoviral IAP repeat containing 5)
- C5 (complement C5)
- CARD8 (caspase recruitment domain family member 8)
- CDCA8 (cell division cycle associated 8)
- CDH23 (cadherin related 23)
- CDH5 (cadherin 5)
- CEP43 (centrosomal protein 43)
- CFTR (CF transmembrane conductance regulator)
- CHRNB2 (cholinergic receptor nicotinic beta 2 subunit)
- CLINT1 (clathrin interactor 1)
- COL1A2 (collagen type I alpha 2 chain)
- COL3A1 (collagen type III alpha 1 chain)
- CSH1 (chorionic somatomammotropin hormone 1)
- CTNNA1 (catenin alpha 1)
- CTNNB1 (catenin beta 1)
- CUL1 (cullin 1)
- DAXX (death domain associated protein)
- DCN (decorin)
- DCX (doublecortin)
- DNM1 (dynamin 1)
- DOCK2 (dedicator of cytokinesis 2)
- DPY30 (dpy-30 histone methyltransferase complex regulatory subunit)
- ELMO1 (engulfment and cell motility 1)
- EP300 (EP300 lysine acetyltransferase)
- EPS8 (EGFR pathway substrate 8, signaling adaptor)
- ESPN (espin)
- FKBP3 (FKBP prolyl isomerase 3)
- GGA1 (golgi associated, gamma adaptin ear containing, ARF binding protein 1)
- GNRHR (gonadotropin releasing hormone receptor)
- GP1BA (glycoprotein Ib platelet subunit alpha)
- GP1BB (glycoprotein Ib platelet subunit beta)
- GP9 (glycoprotein IX platelet)
- HAUS8 (HAUS augmin like complex subunit 8)
- HECTD1 (HECT domain E3 ubiquitin protein ligase 1)
- HSBP1 (heat shock factor binding protein 1)
- INCENP (inner centromere protein)
- KCNK2 (potassium two pore domain channel subfamily K member 2)
- KCNT2 (potassium sodium-activated channel subfamily T member 2)
- KDR (kinase insert domain receptor)
- MAPRE2 (microtubule associated protein RP/EB family member 2)
- MX1 (MX dynamin like GTPase 1)
- MYO7A (myosin VIIA)
- OPA1 (OPA1 mitochondrial dynamin like GTPase)
- PCDH15 (protocadherin related 15)
- PEX19 (peroxisomal biogenesis factor 19)
- PEX3 (peroxisomal biogenesis factor 3)
- POLE2 (DNA polymerase epsilon 2, accessory subunit)
- PRL (prolactin)
- PTH (parathyroid hormone)
- RAPGEF3 (Rap guanine nucleotide exchange factor 3)
- RASSF1 (Ras association domain family member 1)
- ROCK2 (Rho associated coiled-coil containing protein kinase 2)
- SEPTIN9 (septin 9)
- SH2B2 (SH2B adaptor protein 2)
- SLC2A1 (solute carrier family 2 member 1)
- SMYD3 (SET and MYND domain containing 3)
- SPTA1 (spectrin alpha, erythrocytic 1)
- SRA1 (steroid receptor RNA activator 1)
- TERF2IP (TERF2 interacting protein)
- TRPM4 (transient receptor potential cation channel subfamily M member 4)
- USH1C (USH1 protein network component harmonin)
- VEGFA (vascular endothelial growth factor A)
